Organism: Homo sapiens
Source: miEAA, NPInter mature

microRNAs (22):
- hsa-miR-1306-3p
- hsa-miR-154-3p
- hsa-miR-181b-3p
- hsa-miR-217-5p
- hsa-miR-27b-3p
- hsa-miR-299-3p
- hsa-miR-29a-5p
- hsa-miR-29b-2-5p
- hsa-miR-30b-3p
- hsa-miR-30d-3p
- hsa-miR-30e-3p
- hsa-miR-33a-3p
- hsa-miR-33b-3p
- hsa-miR-342-3p
- hsa-miR-410-3p
- hsa-miR-4262
- hsa-miR-454-3p
- hsa-miR-485-3p
- hsa-miR-487a-3p
- hsa-miR-488-3p
- hsa-miR-539-3p
- hsa-miR-6835-3p

microRNA set: NONHSAG004563
